Organism: Homo sapiens
Source: CellMarker 2.0
Tissue: Bone marrow
Condition: B-Acute Lymphoblastic Leukemia

Marker genes (19):
- AL713998.1: experiment (PMID 32470390)
- ARPP21 (cAMP regulated phosphoprotein 21): experiment (PMID 32470390)
- BLK (BLK proto-oncogene, Src family tyrosine kinase): experiment (PMID 32470390)
- BLNK (B cell linker): experiment (PMID 32470390)
- CD19 (CD19 molecule): experiment (PMID 32470390)
- CD24 (CD24 molecule): experiment (PMID 32470390)
- CD72 (CD72 molecule): experiment (PMID 32470390)
- CD79A (CD79a molecule): experiment (PMID 32470390)
- IGHA1 (immunoglobulin heavy constant alpha 1): experiment (PMID 32470390)
- IGHG1 (immunoglobulin heavy constant gamma 1 (G1m marker)): experiment (PMID 32470390)
- IGKC (immunoglobulin kappa constant): experiment (PMID 32470390)
- IGL (immunoglobulin lambda locus): experiment (PMID 32470390)
- MME (membrane metalloendopeptidase): experiment (PMID 32470390)
- PAX5 (paired box 5): experiment (PMID 32470390)
- RPS4Y2 (ribosomal protein S4 Y-linked 2): experiment (PMID 32470390)
- TCL18: experiment (PMID 32470390)
- TCL1A (TCL1 family AKT coactivator A): experiment (PMID 32470390)
- TERF2 (telomeric repeat binding factor 2): experiment (PMID 32470390)
- VPREB3 (V-set pre-B cell surrogate light chain 3): experiment (PMID 32470390)

Cell type: B cell, Bone marrow, B-Acute Lymphoblastic Leukemia
Cell Ontology: CL:0000236
Papers: Extensive Remodeling of the Immune Microenvironment in B-cell Acute Lymphoblastic Leukemia. Cancer cell 2020 (PMID 32470390)
